Organism: Rattus norvegicus
Source: miEAA, GO Annotations indirect mature

microRNAs (16):
- rno-let-7a-5p
- rno-let-7b-5p
- rno-let-7c-5p
- rno-let-7d-3p
- rno-let-7i-5p
- rno-miR-129-5p
- rno-miR-138-5p
- rno-miR-181c-5p
- rno-miR-185-5p
- rno-miR-199a-5p
- rno-miR-223-3p
- rno-miR-27a-3p
- rno-miR-320-3p
- rno-miR-378a-5p
- rno-miR-382-5p
- rno-miR-92a-3p

microRNA set: astrocyte development (GO:0014002)
